microRNA set: mir-553
Organism: Homo sapiens
Source: miEAA, miRBase Family precursor

microRNAs (1):
- hsa-mir-553
